Disease: phototoxic dermatitis
Species: Homo sapiens
Database: Rat Genome Database disease ontology annotations
Description: An irritant dermatitis that is caused or precipitated by exposure to ultraviolet sunlight, or by mediating phototoxic or photoallergic material in response to ultraviolet sunlight.
Identifier: DOID:4407
Synonyms: photosensitisation reaction; photosensitive dermatitis; photosensitiveness; phototoxic contact dermatitides; phototoxic contact dermatitis; phototoxic dermatitides
Parent terms: is a irritant dermatitis; is a photosensitivity disease
Evidence codes: IAGP association of genotype and phenotype

Genes annotated directly (1):
- FZD6 (frizzled class receptor 6): IAGP from ClinVar PMID:25741868
